Kinase: PKN1 (protein kinase N1)
Species: Homo sapiens
Database: KEA3, ARCHS4.coexp library
Content: genes co-expressed with the kinase across public RNA-seq samples

Co-expressed genes (300):
ABCA7 ABHD17A ACIN1 ADGRE5 AKNA AKT1 ANAPC2 ANKRD52 ANXA11 ANXA6 APH1A ARAP1 ARFGAP1 ARHGAP4 ARHGAP45 ARHGDIA ARHGEF1 ARHGEF18 ARHGEF2 ARRB2 ATAD3A ATP13A1 ATXN2L ATXN7L3 BAG6
BAX BCL9L BLTP2 BTBD2 CABIN1 CAPN15 CAPNS1 CARM1 CARMIL2 CCAR2 CCDC71 CDC37 CENPB CHERP CHMP4B CHPF2 CIZ1 CLASRP CLCN7 CLUH CMTR1 CORO1A CPSF1 CPSF7 CSK
CSNK1G2 CTDNEP1 CTDSP1 CYBA DAZAP1 DCAF15 DDX54 DENND4B DGCR2 DGKZ DHX34 DHX37 DIAPH1 DNAJC5 DNM2 DUS1L DVL1 EEF2 EFHD2 EHBP1L1 EIF4G1 ELF4 EML3 ERF FAM53B
FAM78A FBRS FBRSL1 FBXL19 FLII FLNA FLOT2 FMNL1 GANAB GATAD2A GCN1 GIGYF1 GIT1 GMIP GNAI2 GNB1 GNB2 GPSM3 GRINA GRK2 GRK6 GSK3A H1-10 HCFC1 HDAC10
HDAC7 HDGF HIRA HLA-A HNRNPL HNRNPUL1 HNRNPUL2-BSCL2 HSF1 ILF3 IMPDH1 INO80E INPPL1 INTS1 IRAK1 IRF2BP1 ISY1-RAB43 JADE2 KDM5C KHSRP KLF13 KLF16 KMT2B LASP1 LDB1 LEMD2
LENG8 LMF2 LMNB2 LONP1 LRCH4 LRP10 LZTS2 MAN2B1 MAP2K2 MAP3K11 MAP3K3 MAP7D1 MAPKAPK2 MARK2 MAZ MBOAT7 MED15 MED25 MGAT4B MIB2 MINK1 MKNK2 MLLT1 MLLT6 MOGS
MSN MTA1 MTA2 MXD4 MYH9 MYO9B NACC1 NADK NBEAL2 NCLN NCOR2 NDOR1 NELFB NEURL4 NOP53 NOP9 NUCB1 NUMA1 NUP210 OGFR PACS1 PARP10 PBX2 PCNX3 PES1
PFKL PGAP6 PHC2 PHRF1 PIEZO1 PITPNM1 PKD1P1 PLEKHM2 PNPLA6 POLD1 POLRMT PPM1F PPP1R12C PPP1R18 PPP1R9B PPP6R1 PRKACA PRKCSH PRR12 PRRC2A PSMD3 PTPA PTPN23 PXN RAB1B
RAB35 RAB43 RAB5C RANGAP1 RAPGEF1 RARA RAVER1 REPIN1 REXO1 RIN3 RNF44 RPL23AP42 RPL28 RPS6KA4 RXRA RXRB SART1 SBF1 SBNO2 SCAF1 SCRIB SCYL1 SDF4 SEPTIN9 SF1
SF3A1 SF3A2 SH3BP1 SH3BP5L SH3GL1 SHKBP1 SIPA1 SKI SLC2A4RG SLC38A10 SLC4A2 SMARCD2 SMG5 SNRNP70 SPI1 SSBP4 STAT5B STAT6 STK10 STK11 STK40 STRN4 SUN2 SUPT6H SYMPK
SZRD1 TAOK2 TATDN2 TBC1D10B TBC1D9B TCF3 TCIRG1 TELO2 TFE3 TGFB1 TKT TLE5 TLN1 TMC6 TMEM259 TNK2 TNRC18 TRAF7 TRIM28 TRIM8 TYK2 U2AF2 UBE2M UBTF UNC13D
UPF1 USF2 USP19 USP5 VARS1 VASP WAS WDR1 WDR81 WDTC1 XAB2 XPO6 YKT6 ZBTB12 ZBTB7B ZC3H7B ZDHHC18 ZDHHC8 ZMIZ2 ZNF316 ZNF598 ZNF768 ZNF787 ZNF865 ZYX
